Muscle Contraction (GO:0006936)
Homo sapiens, Enrichr library GO Biological Process 2026

Set type: genes annotated to a Gene Ontology biological process
Resource: http://www.geneontology.org/

Genes (145):
- ACTA1 (actin alpha 1, skeletal muscle)
- ADRA1A (adrenoceptor alpha 1A)
- ALDOA (aldolase, fructose-bisphosphate A)
- ANKRD2 (ankyrin repeat domain 2)
- APBB1 (amyloid beta precursor protein binding family B member 1)
- APBB2 (amyloid beta precursor protein binding family B member 2)
- ARHGEF11 (Rho guanine nucleotide exchange factor 11)
- ASPH (aspartate beta-hydroxylase)
- BDKRB2 (bradykinin receptor B2)
- CACNA1H (calcium voltage-gated channel subunit alpha1 H)
- CACNA1S (calcium voltage-gated channel subunit alpha1 S)
- CASQ2 (calsequestrin 2)
- CHRNB1 (cholinergic receptor nicotinic beta 1 subunit)
- CHRNB2 (cholinergic receptor nicotinic beta 2 subunit)
- CHRND (cholinergic receptor nicotinic delta subunit)
- CHRNE (cholinergic receptor nicotinic epsilon subunit)
- CHRNG (cholinergic receptor nicotinic gamma subunit)
- CKMT2 (creatine kinase, mitochondrial 2)
- CLCN1 (chloride voltage-gated channel 1)
- CRYAB (crystallin alpha B)
- DES (desmin)
- DTNA (dystrobrevin alpha)
- EDNRA (endothelin receptor type A)
- EMD (emerin)
- FXYD1 (FXYD domain containing ion transport regulator 1)
- GALR2 (galanin receptor 2)
- GAMT (guanidinoacetate N-methyltransferase)
- GJC1 (gap junction protein gamma 1)
- GLRA1 (glycine receptor alpha 1)
- GNAO1 (G protein subunit alpha o1)
- HCN4 (hyperpolarization activated cyclic nucleotide gated potassium channel 4)
- HRC (histidine rich calcium binding protein)
- KCND2 (potassium voltage-gated channel subfamily D member 2)
- KCND3 (potassium voltage-gated channel subfamily D member 3)
- KCNIP1 (potassium voltage-gated channel interacting protein 1)
- KCNIP2 (potassium voltage-gated channel interacting protein 2)
- KCNJ12 (potassium inwardly rectifying channel subfamily J member 12)
- KLHL41 (kelch like family member 41)
- LMOD1 (leiomodin 1)
- LMOD2 (leiomodin 2)
- LMOD3 (leiomodin 3)
- LTB4R (leukotriene B4 receptor)
- MYH1 (myosin heavy chain 1)
- MYH11 (myosin heavy chain 11)
- MYH13 (myosin heavy chain 13)
- MYH2 (myosin heavy chain 2)
- MYH3 (myosin heavy chain 3)
- MYH4 (myosin heavy chain 4)
- MYH6 (myosin heavy chain 6)
- MYH7 (myosin heavy chain 7)
- MYH8 (myosin heavy chain 8)
- MYL1 (myosin light chain 1)
- MYL11 (myosin light chain 11)
- MYL3 (myosin light chain 3)
- MYL4 (myosin light chain 4)
- MYL6 (myosin light chain 6)
- MYL6B (myosin light chain 6B)
- MYLK (myosin light chain kinase)
- MYLK2 (myosin light chain kinase 2)
- MYOF (myoferlin)
- MYOM2 (myomesin 2)
- MYOT (myotilin)
- NOS1 (nitric oxide synthase 1)
- OXTR (oxytocin receptor)
- P2RX6 (purinergic receptor P2X 6)
- PABPN1 (poly(A) binding protein nuclear 1)
- PGAM2 (phosphoglycerate mutase 2)
- ROCK1 (Rho associated coiled-coil containing protein kinase 1)
- ROCK2 (Rho associated coiled-coil containing protein kinase 2)
- RPL10 (ribosomal protein L10)
- RPL10A (ribosomal protein L10a)
- RPL11 (ribosomal protein L11)
- RPL12 (ribosomal protein L12)
- RPL13 (ribosomal protein L13)
- RPL13A (ribosomal protein L13a)
- RPL14 (ribosomal protein L14)
- RPL15 (ribosomal protein L15)
- RPL17 (ribosomal protein L17)
- RPL18 (ribosomal protein L18)
- RPL18A (ribosomal protein L18a)
- RPL19 (ribosomal protein L19)
- RPL21 (ribosomal protein L21)
- RPL23 (ribosomal protein L23)
- RPL23A (ribosomal protein L23a)
- RPL24 (ribosomal protein L24)
- RPL27 (ribosomal protein L27)
- RPL27A (ribosomal protein L27a)
- RPL28 (ribosomal protein L28)
- RPL29 (ribosomal protein L29)
- RPL30 (ribosomal protein L30)
- RPL31 (ribosomal protein L31)
- RPL32 (ribosomal protein L32)
- RPL34 (ribosomal protein L34)
- RPL35 (ribosomal protein L35)
- RPL35A (ribosomal protein L35a)
- RPL36 (ribosomal protein L36)
- RPL36A (ribosomal protein L36a)
- RPL37 (ribosomal protein L37)
- RPL37A (ribosomal protein L37a)
- RPL38 (ribosomal protein L38)
- RPL39 (ribosomal protein L39)
- RPL3L (ribosomal protein L3 like)
- RPL4 (ribosomal protein L4)
- RPL41 (ribosomal protein L41)
- RPL5 (ribosomal protein L5)
- RPL6 (ribosomal protein L6)
- RPL7 (ribosomal protein L7)
- RPL7A (ribosomal protein L7a)
- RPL8 (ribosomal protein L8)
- RPL9 (ribosomal protein L9)
- RPLP0 (ribosomal protein lateral stalk subunit P0)
- RPLP1 (ribosomal protein lateral stalk subunit P1)
- RPLP2 (ribosomal protein lateral stalk subunit P2)
- RYR1 (ryanodine receptor 1)
- RYR2 (ryanodine receptor 2)
- RYR3 (ryanodine receptor 3)
- SCN4A (sodium voltage-gated channel alpha subunit 4)
- SGCA (sarcoglycan alpha)
- SLC6A8 (solute carrier family 6 member 8)
- SLC8A1 (solute carrier family 8 member A1)
- SLMAP (sarcolemma associated protein)
- SMPX (small muscle protein X-linked)
- SMTN (smoothelin)
- SNTA1 (syntrophin alpha 1)
- SNTB1 (syntrophin beta 1)
- SSPN (sarcospan)
- TACR2 (tachykinin receptor 2)
- TCAP (titin-cap)
- TMOD1 (tropomodulin 1)
- TMOD2 (tropomodulin 2)
- TMOD3 (tropomodulin 3)
- TMOD4 (tropomodulin 4)
- TNNC1 (troponin C1, slow skeletal and cardiac type)
- TNNI3 (troponin I3, cardiac type)
- TNNT2 (troponin T2, cardiac type)
- TPCN2 (two pore segment channel 2)
- TPM1 (tropomyosin 1)
- TPM2 (tropomyosin 2)
- TPM3 (tropomyosin 3)
- TPM4 (tropomyosin 4)
- TRDN (triadin)
- TTN (titin)
- UBA52 (ubiquitin A-52 residue ribosomal protein fusion product 1)
- UTRN (utrophin)
- UTS2 (urotensin 2)
